Organism: Homo sapiens
Source: Harmonizome dataset Pathway Commons Protein-Protein Interactions
Set type: interacting protein
Association: protein-protein associations from low-throughput or high-throughput protein-protein interaction data
Measurement: association by data aggregation

Genes (7):
- EFEMP2 (EGF-like fibulin extracellular matrix protein 2)
- EGFR (epidermal growth factor receptor)
- FBXW7 (F-box and WD repeat domain containing 7)
- KRTAP4-12 (keratin associated protein 4-12)
- NGFR (nerve growth factor receptor)
- RTN4R (reticulon 4 receptor)
- TNFRSF19 (TNF receptor superfamily member 19)

Set: LINGO1
leucine rich repeat and Ig domain containing 1.  (NCBI Entrez Gene Database, 84894)
Link: http://www.ncbi.nlm.nih.gov/gene/84894
